Gene set: Temporal epilepsy familial
Species: Homo sapiens
Database: Enrichr library Rare Diseases GeneRIF Gene Lists
Set type: genes associated with a disease
Resource: https://www.ncbi.nlm.nih.gov/gene/about-generif

Genes (53):
ABCB1 ABCG2 ADAM22 ADGRV1 AK5 ANXA7 APOE AZGP1 BDNF CASR CCDC88A CPA6 CPNE6 DEPDC5 EFHC1 EFNB3 EPHB3 ERBB4 ERMN ERN1 GABBR1 GABRA1 GAL GNB3 GRIN2B
HTR7 IL1B IL6 KCNQ2 LGI1 LGI2 LGI4 LYPD6 MAP2 MAPT MTHFR NRG1 NTRK2 OPHN1 PDYN PIN1 PRNP RNASET2 SCN1A SCN2A SLC2A1 SOBP SPAST SPG38 TPH2
TRPV1 VEGFA VEGFB
